UDP-glucose 4-epimerase activity
Sus scrofa, Gene Ontology annotations

Catalysis of the reaction: UDP-glucose = UDP-galactose.

Identifier: GO:0003978
Parent terms: is a racemase and epimerase activity, acting on carbohydrates and derivatives
Aspect: molecular function
Evidence codes: IEA electronic annotation

Genes annotated directly (1):
- GALE (UDP-galactose-4-epimerase): enables, IEA
